Organism: Homo sapiens
Source: DisGeNET, all sources
Class: Disease or Syndrome

Score 0.3 or more (2):
- TNF (tumor necrosis factor)
- IFNG (interferon gamma)

Score 0.1 to 0.3 (2):
BTK, MTHFD1

Score below 0.1, mostly text-mined (30):
CRP, PSTPIP1, ACLY, IL6, TNFRSF1A, ACAN, GLI3, IL1B, IL2, CXCR2, IL17A, CXCL10, ITGA2, MAS1, MEFV, MMP2, PAPPA, PPP3CA, ROM1, TNFRSF1B, CLEC3A, MARCHF6, PLA2G15, SUMF2, TREM1,
ACSS2, ACCS, IL33, MIR146A, MIR155

Disease: Arthritis, Bacterial
UMLS: C1692886
